Abnormal aortic arch morphology
Homo sapiens, Human Phenotype Ontology gene annotations

An anomaly of the arch of aorta.

Identifier: HP:0012303
Synonyms: Abnormality of the aortic arch
Parent terms: is a Abnormal aortic morphology
Child terms with annotated genes: Pseudocoarctation of the aorta (1); Abnormal branching pattern of the aortic arch (36); Interrupted aortic arch (23); Hypoplastic aortic arch (18); Coarctation of the descending aortic arch (5)

Genes with this phenotype in their diseases (14):
- ARVCF (ARVCF delta catenin family member): 22q11.2 deletion syndrome (ORPHA:567, very frequent)
- COMT (catechol-O-methyltransferase): 22q11.2 deletion syndrome (ORPHA:567, very frequent)
- DLK1 (delta like non-canonical Notch ligand 1): Kagami-Ogata syndrome due to paternal uniparental disomy of chromosome 14 (ORPHA:96334, occasional)
- GP1BB (glycoprotein Ib platelet subunit beta): 22q11.2 deletion syndrome (ORPHA:567, very frequent)
- HIRA (histone cell cycle regulator): 22q11.2 deletion syndrome (ORPHA:567, very frequent)
- JMJD1C (jumonji domain containing 1C): 22q11.2 deletion syndrome (ORPHA:567, very frequent)
- MCTP2 (multiple C2 and transmembrane domain containing 2): Distal deletion 15q syndrome (ORPHA:1596, frequent)
- MEG3 (maternally expressed 3): Kagami-Ogata syndrome due to paternal uniparental disomy of chromosome 14 (ORPHA:96334, occasional)
- PIGN (phosphatidylinositol glycan anchor biosynthesis class N): Fryns syndrome (ORPHA:2059, occasional)
- RREB1 (ras responsive element binding protein 1): 22q11.2 deletion syndrome (ORPHA:567, very frequent)
- RTL1 (retrotransposon Gag like 1): Kagami-Ogata syndrome due to paternal uniparental disomy of chromosome 14 (ORPHA:96334, occasional)
- SEC24C (SEC24 homolog C, COPII component): 22q11.2 deletion syndrome (ORPHA:567, very frequent)
- TBX1 (T-box transcription factor 1): 22q11.2 deletion syndrome (ORPHA:567, very frequent)
- UFD1 (ubiquitin recognition factor in ER associated degradation 1): 22q11.2 deletion syndrome (ORPHA:567, very frequent)

Further genes annotated to more specific terms (67):
SF3B2, MED16, DNAH9, ESS2, DNAH1, CIROZ, PLD1, CREBBP, ZIC3, IPO8, FRYL, PPP1CB, SUCLG1, GLI3, EP300, GDF1, PTH1R, TELO2, SEMA3E, BCOR, TMEM260, CRELD1, SRSF1, PKD1L1, CFAP53,
GATA6, WT1, STRA6, KMT2D, DHRS3, WDR26, SCAF4, MMP21, DGCR2, ACVR2B, CHD7, MYRF, CLXN, ZMYM3, JKAMP, DGCR8, GBA1, KDM6A, NKX2-5, FOXF1, SMG9, PLXND1, GNB2, PPP2R1A, IFT56,
CCT3, PUF60, KDM6B, ALG3, UGGT1, DIS3L2, KRAS, FLT4, MYCN, TBCK, FGFR1, PIK3R2, EMILIN1, CIROP, MAP3K7, GJA1, DGCR6
